proteoglycan biosynthetic process
Danio rerio, Gene Ontology annotations

The chemical reactions and pathways resulting in the formation of proteoglycans, any glycoprotein in which the carbohydrate units are glycosaminoglycans.

Identifier: GO:0030166
Synonyms: proteoglycan anabolism; proteoglycan biosynthesis; proteoglycan formation; proteoglycan synthesis
Parent terms: is a proteoglycan metabolic process; is a glycoprotein biosynthetic process
Child terms with annotated genes: heparan sulfate proteoglycan biosynthetic process (23); chondroitin sulfate proteoglycan biosynthetic process (16)
Aspect: biological process
Evidence codes: IBA biological aspect of ancestor; IEA electronic annotation; IMP mutant phenotype

Genes annotated directly (6):
- b3gat3 (beta-1,3-glucuronyltransferase 3 (glucuronosyltransferase I)): acts upstream of or within, IMP PMID:21294126
- b4galt5 (beta-1,4-galactosyltransferase 5): acts upstream of or within, IMP PMID:16672343
- ext2 (exostosin glycosyltransferase 2): acts upstream of or within, IMP PMID:21294126
- fam20b (FAM20B glycosaminoglycan xylosylkinase): acts upstream of or within, IMP PMID:21901110 | involved in, IBA
- uxs1 (UDP-glucuronate decarboxylase 1): acts upstream of or within, IMP PMID:20226781; IMP PMID:21294126
- xylt2 (xylosyltransferase II): involved in, IEA

Genes annotated directly: involved in, IBA (9):
- b4galt7 (beta-1,4-galactosyltransferase 7)
- cant1b (calcium activated nucleotidase 1b)
- chst10 (carbohydrate sulfotransferase 10)
- chst11 (carbohydrate sulfotransferase 11)
- chst12a (carbohydrate sulfotransferase 12a)
- chst12b.3 (carbohydrate sulfotransferase 12b, tandem duplicate 3)
- chst12b.4 (carbohydrate sulfotransferase 12b, tandem duplicate 4)
- chst12b.5 (carbohydrate sulfotransferase 12b, tandem duplicate 5)
- chst13 (carbohydrate (chondroitin 4) sulfotransferase 13)

Further genes annotated to more specific terms (25):
b3gat1a, chpf2, chpfa, chpfb, chst3a, chst7, csgalnact1a, csgalnact2, ext1a, ext1b, ext1c, extl3, glceb, hs2st1b, hs3st1, hs3st1l1, hs6st1a, hs6st1b, hs6st2, hs6st3a, hs6st3b, ndst1a, ndst1b, ndst2a, pxylp1
